Organism: Homo sapiens
Source: Enrichr library Rummagene transcription factors
Set type: gene sets mined from supplementary tables of open-access papers
Resource: https://rummagene.com/

Genes (49):
CAMP, CCND1, CIITA, CSF1R, CSF3, CTNNB1, DDIT3, DMTF1, EGR1, ELAVL1, ELF1, ESRRA, FASLG, FOXP3, GFER, GZMB, GZMH, HBEGF, HSPB1, IL18, IL1B, IL2, IL4, IL5, KLF4,
MDM2, MMP12, MMP9, MYOD1, NTRK1, PCNA, PCYT2, PGR, PLAU, POU1F1, PRL, PTPN6, SAT1, SLC26A1, SMAD7, SNAI1, SOD2, TGFB1, THBS1, TIMP1, TIMP2, TNF, VEGFA, VEGFD

Set: PMC3488236-supp Gks789 nar-02597-c-2011-File013.pdf-43-ATF3 ATF3
Study: PMC3488236
